Organism: Homo sapiens
Source: Rat Genome Database disease ontology annotations
Evidence codes: EXP inferred from experiment; IAGP association of genotype and phenotype

Genes annotated directly (6):
- ALG10 (ALG10 alpha-1,2-glucosyltransferase): IAGP from ClinVar
- ALG10B (ALG10 alpha-1,2-glucosyltransferase B): EXP from CTD | susceptibility, IAGP from OMIM
- KCNH2 (potassium voltage-gated channel subfamily H member 2): EXP from CTD; IAGP from ClinVar; IAGP from OMIM; 39 more
- LRP12 (LDL receptor related protein 12): IAGP from ClinVar PMID:25741868
- SCN5A (sodium voltage-gated channel alpha subunit 5): IAGP from ClinVar PMID:18378609
- SNTA1 (syntrophin alpha 1): IAGP from ClinVar

Disease: long QT syndrome 2
A long QT syndrome that has material basis in dominant inheritance of mutation in the KCNH2 gene on chromosome 7q36.1.
Identifier: DOID:0110645
Synonyms: KCNH2-RELATED LONG QT SYNDROME; LONG QT SYNDROME, BRADYCARDIA-INDUCED; LQT2
Parent terms: is a autosomal dominant disease; is a digenic disease; is a long QT syndrome
